Organism: Homo sapiens
Source: Enrichr library Orphanet Augmented 2021
Set type: genes associated with a disease
Resource: http://www.orphadata.org/

Genes (101):
AADACL2, ABCA12, ADGRF4, ALDH3B2, CALML3, CALML5, CD164L2, CDSN, CLCA2, CRCT1, CWH43, DLX3, DSG1, DUOXA1, EPN3, EVPL, EVPLL, FAM25A, FAM25BP, FGFBP1, FOXN1, FXYD3, GJB3, GJB4, GJB5,
GRHL3, HS3ST6, IL36RN, IL38, IVL, KPLCE, KPRP, KRT14, KRT15, KRT16, KRT17, KRT5, KRT6A, KRT6B, KRT6C, KRT77, KRT78, KRTDAP, LCE1A, LCE1B, LCE1C, LCE2B, LCE2C, LCE2D, LCE3D,
LCE3E, LCE6A, LGALS7, LGALS7B, LIPK, LY6D, LY6G6C, LYPD3, NECTIN4, OVOL1, PGLYRP3, PGLYRP4, PKP1, PKP3, PLA2G2F, PLA2G4E, PLA2G4F, PROM2, RAB25, RBBP8NL, RHOV, RNASE7, RNF225, RPTN, S100A14,
S100A7, SACK1C, SCEL, SCNN1B, SDR16C5, SDR9C7, SERPINB12, SERPINB13, SERPINB3, SERPINB5, SFN, SLC39A2, SLURP1, SPINK5, SPRR1A, SPRR1B, SPRR2A, SPRR2E, SPRR2G, SPRR4, SULT2B1, SYT8, TACSTD2, TRIM29, WFDC5,
ZNF750

Gene list: Severe combined immunodeficiency due to FOXN1 deficiency ORPHA:169095
